# regulation of plasma lipoprotein particle levels

Organism: Gallus gallus
Source: Gene Ontology annotations
Aspect: biological process
Evidence codes: IEA electronic annotation

Any process involved in the maintenance of internal levels of plasma lipoprotein particles within an organism.

Genes annotated directly (3):
- BLOC1S6 (biogenesis of lysosomal organelles complex 1 subunit 6): involved in, IEA
- DGAT2 (diacylglycerol O-acyltransferase 2): involved in, IEA
- FBN1 (fibrillin 1): involved in, IEA

Further genes annotated to more specific terms (25):
PLA2G7, SCARB1, ABCA1, APOA5, LCAT, LIPG, PLA2G5, LPCAT3, APOA4, ADIPOQ, PLTP, PNLIPRP1, PLA2G10, CETP, LOC771362, LPL, CD36, LIPC, ACSL3, PNLIPRP3, ABCG1, ABCA5, APOA1, APOB, LDLRAP1

Identifier: GO:0097006
Parent terms: is a regulation of biological process
Child terms with annotated genes: plasma lipoprotein particle remodeling (18); plasma lipoprotein particle assembly (5); plasma lipoprotein particle clearance (7)
